Disease: Smith-Lemli-Opitz syndrome
Species: Danio rerio
Database: Alliance of Genome Resources disease annotations
Description: An autosomal recessive disorder of CHOLESTEROL metabolism. It is caused by a deficiency of 7-dehydrocholesterol reductase, the enzyme that converts 7-dehydrocholesterol to cholesterol, leading to an abnormally low plasma cholesterol. This syndrome is characterized by multiple CONGENITAL ABNORMALITIES, growth deficiency, and INTELLECTUAL DISABILITY.
Identifier: DOID:14692
Synonyms: 7-Dehydrocholesterol Reductase Deficiency; DHCR7-RELATED CONDITION; Hyperotosis Corticalis Generalisata Familiaris; Lethal Acrodysgenital Syndrome; Polydactyly, Sex Reversal, Renal Hypoplasia, And Unilobar Lung; RSH SLO Syndrome
Parent terms: is a steroid inherited metabolic disorder; is a syndrome; is a lipid metabolism disorder; is a Dyslipidemias; is a Multiple Abnormalities
Evidence codes: IEA electronic annotation; TAS traceable author statement

Associated genes (3):
- dhcr7 (7-dehydrocholesterol reductase): implicated, TAS (oi14) PMID:38626530; TAS PMID:33079236 | implicated via orthology, IEA based on DHCR7 (Hsa), Dhcr7 (Mmu)
- pax6a (paired box 6a): marker via orthology, IEA based on Pax6 (Rno)
- pax6b (paired box 6b): marker via orthology, IEA based on Pax6 (Rno)
